Organism: Homo sapiens
Source: Enrichr library PFOCR Pathways 2023
Set type: genes read from a pathway figure of a published paper
Resource: https://pfocr.wikipathways.org/

Genes (10):
CDA, CD4, MYD88, NR1I3, ICAM2, SLURP1, CA4, ICAM1, CHAT, CA1

Set: PMC5592202 F5
Study: PMC5592202
